carbon-nitrogen ligase activity, with glutamine as amido-N-donor
Candida dubliniensis CD36, Gene Ontology annotations

Catalysis of the transfer of the amide nitrogen of glutamine to a substrate. Usually composed of two subunits or domains, one that first hydrolyzes glutamine, and then transfers the resulting ammonia to the second subunit (or domain), where it acts as a source of nitrogen.

Identifier: GO:0016884
Parent terms: is a ligase activity, forming carbon-nitrogen bonds
Child terms with annotated genes: GMP synthase (glutamine-hydrolyzing) activity (1); asparagine synthase (glutamine-hydrolyzing) activity (1)
Aspect: molecular function
Evidence codes: IEA electronic annotation

Genes annotated directly (1):
- CD36_05290 (glutamyl-tRNA(Gln) amidotransferase subunit): enables, IEA

Further genes annotated to more specific terms (2):
CD36_22650, URA2
